glycerol metabolic process
Bos taurus, Gene Ontology annotations

The chemical reactions and pathways involving glycerol, 1,2,3-propanetriol, a sweet, hygroscopic, viscous liquid, widely distributed in nature as a constituent of many lipids.

Identifier: GO:0006071
Synonyms: glycerol metabolism
Parent terms: is a carbohydrate metabolic process; is a polyol metabolic process
Child terms with annotated genes: glycerol biosynthetic process (2); glycerol catabolic process (5)
Aspect: biological process
Evidence codes: IBA biological aspect of ancestor; IEA electronic annotation

Genes annotated directly (3):
- GK (glycerol kinase): involved in, IBA
- GK2 (glycerol kinase 2): involved in, IBA
- GK5 (glycerol kinase 5): involved in, IBA

Genes annotated directly: involved in, IEA (10):
GDPD2, TKFC, LOC524642, COQ2, COQ3, GDPD3, GDPD5, GPCPD1, LOC786996, GDPD4

Further genes annotated to more specific terms (3):
GOT1 GPD2 PGP
